Organism: Homo sapiens
Source: ChEA3 tissue library, skin
Content: genes co-expressed with the factor in samples of this tissue

Co-expressed genes (300):
ZMYM2, GON4L, FEM1A, ZNG1C, HNRNPA1P54, SSTR2, ZNF519, MAPKAPK5, CFAP251, SLC4A1, TEX9, DNASE1, CCDC125, RP11-38O23.4, VDAC1P8, NPIPB4, ERVW-1, KMT2C, C12orf76, HELB, TIGD1, CPNE6, SMG1, UNC80, GADL1,
ZNF445, RP11-124L9.2, HLA-DQA1, NDUFV3, RP11-1023L17.1, BAZ2B, OPHN1, KIAA1328, ALOX12P2, ZBTB37, ARHGEF9, BRWD1, APOL4, KCNB1, SMAD2, CYP3A5, ATXN3, AC008072.1, FAR2P1, FGF13, RP11-433A19.2, CFLAR, POLR1HASP, MDM4, NOPCHAP1,
ZNF506, MPV17L, SMG1P1, NKTR, ZNF670-ZNF695, AL023806.1, FAM241A, ARK2C, B4GALNT2, ACOT11, PCDHA10, AGO3, NAIP, STAG3, AP000769.1, MYORG, IBA57, ZNF587B, ANK3, GOLGA2P5, USP24P1, FCGR2A, CCNL1, ZNF562, SLC25A45,
LRAT, KYNU, RP4-809F18.1, NOP56, DNHD1, KLRD1, HERC2P9, OR8B1P, UBN2, SPG7, NCALD, AC139712.2, BIRC6, CHD6, CTD-2554C21.2, SFT2D2, TTC7B, ZNF91, REL, SPDYE16, ZNF471, SHISA9, CCDC144BP, ZNF814, CCDC30,
MTRFR, PARP15, ARID1B, ALPK1, STK33, ABCC9, OR8B12, ZNF8, CECR7, SCART1, CYB5R4, SLC2A5, ZNF621, CLN5, ASH1L, ZNF736, RBM39, ZNF431, RP11-701H24.9, PCDHA4, RPAP2, APOOL, MYSM1, ZNF891, KMT2A,
ORC4, IGFL4, TTL, ITPR2, UBAP1L, MBD5, WTIP, STARD9, ZNF638, ZNF26, RPS6KA5, INTS6, DMAC2L, ZNF587, SPPL2B, ZNF780B, CLMN, CSRNP3, FSD2, THADA, RP11-10O17.1, DDX17, RDH16, CH17-140K24.8, SCRT2,
CCAR1, CICP27, HERC2P5, ACP6, TNRC6B, FTO, SHPRH, BX004987.1, SHROOM4, ATP9B, KATNAL2, TTC34, TOGARAM2, HERC2P8, WDPCP, TUT4, MGA, TCAF2, BOD1L1, MCF2L2, L2HGDH, SNHG32, WBP1, ANKRD36, MON2,
DNM1P51, USP17L20, CDKL5, DPY19L2P2, N4BP2L2, ELOA3BP, CHST12, ADAMTSL3, RP11-848G14.5, RABGAP1L, CENPC, RP5-916O11.3, FAR2P2, ZNF280D, ZNF43, ART1, FAM228B, SZT2, TAF1, DDX39B, MORC4, ELMO1, ZNF37BP, PDZD9, GNRHR2,
ATAD2B, SNX13, AC024560.3, PKDREJ, SCAND2P, VPS13B, C4BPB, TSHZ2, PRP4K, RBM33, ATP10B, ARHGAP28, KRT8P38, CD300A, TPTEP1, VPS13C, WASH5P, RGS16, NR2C2, POGZ, RALGAPA1, ASB3, ENOSF1, INO80C, OLA1P3,
HLA-L, KANSL1, RP11-626K17.5, ZNF594, HERC2P3, ZC3H6, SYNE2, FGG, MEGF11, TET2, USP34, EIF4BP3, SMG1P5, POLR2J3, RP11-9J18.1, RNPC3, SMG1P7, BTAF1, FAM47E, UBR5, BCAS3, TTC17, TDRD5, NF1, USP17L22,
RBM28, GGTLC1, RP11-252A24.2, TPH2, GGT3P, PIK3C3, GK5, BPTF, RP11-1023L17.2, ZNF675, RP13-395E19.2, HECTD4, CPLANE1, NOTCH2NLA, ZFC3H1, PNISR, CNKSR3, BRAF, DPEP1, DDHD1, DCAF16, FAR2P4, USP8, NEGR1, ESPNP,
PGM5P2, INTU, HEMK1, SPICE1, MEP1B, FBXL20, ATF7IP2, PATE4, EML6, NFAT5, CMSS1, LRRC37A2, ALK, USP17L9P, AC139103.1, NFX1, PLCE1, FNBP4, ATF7IP, CCDC90B, VPS13A, TMEM161B, ACSM2A, FRK, ODF2L

Transcription factor: ZNF493 (zinc finger protein 493)
